Gene list: ATP-grasp fold
Species: Saccharomyces cerevisiae
Database: YeastEnrichr library InterPro Domains 2019
Set type: genes whose proteins contain a domain or belong to a family

Genes (9):
ACC1, ADE2, ADE5, CPA2, DUR1, HFA1, PYC1, PYC2, URA2
